# X-linked recessive disease

Organism: Homo sapiens
Source: DISEASES (Jensen lab), knowledge channel; confidence from 1 to 5

A X-linked monogenic disease that has material basis in recessive inheritance.

Genes annotated directly (2):
- SAA1 (serum amyloid A1): confidence 3, AmyCo
- SAA2 (serum amyloid A2): confidence 3, AmyCo

Genes annotated directly: confidence 5, MedlinePlus (45):
- ABCB7 (ATP binding cassette subfamily B member 7)
- IL2RG (interleukin 2 receptor subunit gamma)
- NDP (norrin cystine knot growth factor NDP)
- MED12 (mediator complex subunit 12)
- GATA1 (GATA binding protein 1)
- TAF1 (TATA-box binding protein associated factor 1)
- AR (androgen receptor)
- PLP1 (proteolipid protein 1)
- ABCD1 (ATP binding cassette subfamily D member 1)
- OFD1 (OFD1 centriole and centriolar satellite protein)
- WAS (WASP actin nucleation promoting factor)
- SLC16A2 (solute carrier family 16 member 2)
- FLNA (filamin A)
- CASK (calcium/calmodulin dependent serine protein kinase)
- ALAS2 (5'-aminolevulinate synthase 2)
- L1CAM (L1 cell adhesion molecule)
- CLCN5 (Cl-/H+ antiporter 5)
- ARX (aristaless related homeobox)
- PRPS1 (phosphoribosyl pyrophosphate synthetase 1)
- UBA1 (ubiquitin like modifier activating enzyme 1)
- RS1 (retinoschisin 1)
- CD40LG (CD40 ligand)
- MID1 (midline 1)
- PIGA (phosphatidylinositol glycan anchor biosynthesis class A)
- SPECC1L (sperm antigen with calponin homology and coiled-coil domains 1 like)
- NR0B1 (nuclear receptor subfamily 0 group B member 1)
- TRAPPC2 (trafficking protein particle complex subunit 2)
- PGK1 (phosphoglycerate kinase 1)
- MAOA (monoamine oxidase A)
- BTK (Bruton tyrosine kinase)
- MECP2 (methyl-CpG binding protein 2)
- SMS (spermine synthase)
- FOXP3 (forkhead box P3)
- TAFAZZIN (tafazzin, phospholipid-lysophospholipid transacylase)
- PQBP1 (polyglutamine binding protein 1)
- FGD1 (FYVE, RhoGEF and PH domain containing 1)
- MAGT1 (magnesium transporter 1)
- ARSL (arylsulfatase L)
- OCRL (OCRL inositol polyphosphate-5-phosphatase)
- GPC4 (glypican 4)
- HPRT1 (hypoxanthine phosphoribosyltransferase 1)
- UPF3B (UPF3B regulator of nonsense mediated mRNA decay)
- GPC3 (glypican 3)
- PHF8 (PHD finger protein 8)
- AFF2 (ALF transcription elongation factor 2)

Further genes annotated to more specific terms (2):
- ACOX1 (acyl-CoA oxidase 1)
- FRMD7 (FERM domain containing 7)

Identifier: DOID:0080012
Synonyms: X-linked recessive inheritance
Parent terms: is a X-linked monogenic disease
Child terms with annotated genes: Barth syndrome (1); X-linked sideroblastic anemia with ataxia (1); Allan-Herndon-Dudley syndrome (1); Dent disease (2); X-linked severe combined immunodeficiency (1); sideroblastic anemia 1 (1); Kennedy's disease (1); Renpenning syndrome (1); MASA syndrome (1); Simpson-Golabi-Behmel syndrome type 1 (4); X-linked chondrodysplasia punctata 1 (1); Brunner syndrome (1); X-linked juvenile retinoschisis 1 (1); syndromic X-linked intellectual disability Snyder type (1); syndromic X-linked intellectual disability Siderius type (1); Norrie disease (1); X-linked adrenal hypoplasia congenita (1); X-linked immunodeficiency with magnesium defect, Epstein-Barr virus infection, and neoplasia (1); X-linked spondyloepiphyseal dysplasia tarda (1); developmental and epileptic encephalopathy 1 (1); Opitz GBBB syndrome (3); X-linked intellectual developmental disorder 109 (1); X-linked dystonia-parkinsonism (1); immune dysregulation-polyendocrinopathy-enteropathy-X-linked syndrome (1); hereditary spastic paraplegia 2 (1); phosphoribosylpyrophosphate synthetase superactivity (1); X-linked thrombocytopenia with beta-thalassemia (1); congenital nystagmus 1 (1); X-linked spinal muscular atrophy 2 (1); severe congenital encephalopathy due to MECP2 mutation (1); phosphoglycerate kinase 1 deficiency (1); oculocerebrorenal syndrome (1); adrenoleukodystrophy (2); X-linked agammaglobulinemia (3); FG syndrome (4); Partington syndrome (1); Lesch-Nyhan syndrome (1); Pelizaeus-Merzbacher disease (1); X-linked hyper IgM syndrome (1); X-linked Aarskog syndrome (1); Wiskott-Aldrich syndrome (1)
